Relations of Homo sapiens RNF208 in curated interaction databases, through Pathway Commons

RNF208 interacts with ACTG1 (BioGRID) [PMID 31862882]; ADARB2 (BioGRID) [PMID 31862882]; ADRB2 (IntAct) [PMID 32814053]; ALB (BioGRID) [PMID 31862882]; ANXA1 (BioGRID) [PMID 31862882]; ANXA11 (BioGRID) [PMID 31862882]; ANXA2 (BioGRID) [PMID 31862882]; ATN1 (IntAct) [PMID 32814053]; BUD31 (IntAct/BioGRID) [PMID 28298427]; CHAT (IntAct) [PMID 32814053]; CHST2 (BioGRID) [PMID 31862882]; CLUL1 (BioGRID) [PMID 31862882]; CNGB3 (BioGRID) [PMID 31862882]; CREB5 (IntAct/BioGRID) [PMID 32296183]; CST4 (BioGRID) [PMID 31862882]; CYP4B1 (BioGRID) [PMID 31862882]; DAZAP2 (IntAct/BioGRID) [PMID 16189514, 25416956, 32296183]; DCAF4L1 (BioGRID) [PMID 31862882]; DCST2 (BioGRID) [PMID 31862882]; EEF1A1 (BioGRID) [PMID 31862882]; FGFR3 (IntAct) [PMID 32814053]; GRB2 (IntAct/BioGRID) [PMID 32296183]; GRIN2C (IntAct) [PMID 32814053]; GRN (IntAct) [PMID 32814053]; H4C1 (BioGRID) [PMID 31862882].
RNF208 interacts with H4C11 (BioGRID) [PMID 31862882]; H4C12 (BioGRID) [PMID 31862882]; H4C13 (BioGRID) [PMID 31862882]; H4C14 (BioGRID) [PMID 31862882]; H4C15 (BioGRID) [PMID 31862882]; H4C16 (BioGRID) [PMID 31862882]; H4C2 (BioGRID) [PMID 31862882]; H4C3 (BioGRID) [PMID 31862882]; H4C4 (BioGRID) [PMID 31862882]; H4C5 (BioGRID) [PMID 31862882]; H4C6 (BioGRID) [PMID 31862882]; H4C8 (BioGRID) [PMID 31862882]; H4C9 (BioGRID) [PMID 31862882]; HOXA1 (IntAct/BioGRID) [PMID 32296183]; HSPA1A (BioGRID) [PMID 31862882]; HSPA1B (BioGRID) [PMID 31862882]; HSPA7 (BioGRID) [PMID 31862882]; IGKV2D-40 (BioGRID) [PMID 31862882]; KIF1B (IntAct) [PMID 32814053]; KLK6 (IntAct) [PMID 32814053]; KRT1 (BioGRID) [PMID 31862882]; KRT10 (BioGRID) [PMID 31862882]; KRT13 (BioGRID) [PMID 31862882]; KRT14 (BioGRID) [PMID 31862882]; KRT15 (BioGRID) [PMID 31862882].
RNF208 interacts with KRT17 (BioGRID) [PMID 31862882]; KRT19 (BioGRID) [PMID 31862882]; KRT2 (BioGRID) [PMID 31862882]; KRT222 (BioGRID) [PMID 31862882]; KRT3 (BioGRID) [PMID 31862882]; KRT4 (BioGRID) [PMID 31862882]; KRT5 (BioGRID) [PMID 31862882]; KRT6A (BioGRID) [PMID 31862882]; KRT6B (BioGRID) [PMID 31862882]; KRT6C (BioGRID) [PMID 31862882]; KRT7 (BioGRID) [PMID 31862882]; KRT71 (BioGRID) [PMID 31862882]; KRT72 (BioGRID) [PMID 31862882]; KRT73 (BioGRID) [PMID 31862882]; KRT74 (BioGRID) [PMID 31862882]; KRT75 (BioGRID) [PMID 31862882]; KRT76 (BioGRID) [PMID 31862882]; KRT77 (BioGRID) [PMID 31862882]; KRT78 (BioGRID) [PMID 31862882]; KRT8 (BioGRID) [PMID 31862882]; KRT9 (BioGRID) [PMID 31862882]; KRTAP15-1 (IntAct/BioGRID) [PMID 32296183]; KRTAP26-1 (IntAct/BioGRID) [PMID 32296183]; LITAF (IntAct/BioGRID) [PMID 32296183]; LRRN4 (BioGRID) [PMID 31862882].
RNF208 interacts with MCCC1 (BioGRID) [PMID 31862882]; OXER1 (IntAct/BioGRID) [PMID 32296183]; PABPC4 (BioGRID) [PMID 31862882]; PGGHG (BioGRID) [PMID 31862882]; PIN1 (IntAct/BioGRID) [PMID 32296183]; PPP2R5A (BioGRID) [PMID 31862882]; PXDN (BioGRID) [PMID 31862882]; RNF11 (IntAct) [PMID 32814053]; RNF38 (IntAct/BioGRID) [PMID 32296183]; RPIA (IntAct/BioGRID) [PMID 25416956]; RPS27A (BioGRID) [PMID 31862882]; RSKR (BioGRID) [PMID 31862882]; SH3RF1 (BioGRID) [PMID 32296183]; SLC35A5 (BioGRID) [PMID 31862882]; SLIT2 (BioGRID) [PMID 31862882]; SPRED1 (IntAct) [PMID 32814053]; SRPX (BioGRID) [PMID 31862882]; STAC (IntAct/BioGRID) [PMID 32296183]; TRIM32 (IntAct/BioGRID) [PMID 22493164]; UBQLN1 (IntAct/BioGRID) [PMID 25416956]; UBQLN2 (IntAct/BioGRID) [PMID 32296183]; USP54 (IntAct/BioGRID) [PMID 32296183]; VIM (BioGRID) [PMID 31862882]; WFS1 (IntAct) [PMID 32814053]; ZNF268 (BioGRID) [PMID 31862882].